Organism: Danio rerio
Source: Gene Ontology annotations
Aspect: molecular function
Evidence codes: IBA biological aspect of ancestor; IEA electronic annotation; ISS sequence or structural similarity

Genes annotated directly (3):
- inpp5f (inositol polyphosphate-5-phosphatase F): enables, IBA; IEA
- sacm1la: enables, ISS; IBA; IEA
- sacm1lb: enables, ISS; IBA; IEA

GO term: phosphatidylinositol-4-phosphate phosphatase activity
Catalysis of the reaction: a 1,2-diacyl-sn-glycero-3-phospho-(1D-myo-inositol 4-phosphate) + H2O = a 1,2-diacyl-sn-glycero-3-phospho-(1D-myo-inositol) + phosphate.
Identifier: GO:0043812
Synonyms: phosphatidylinositol 4-phosphate phosphatase activity
Parent terms: is a phosphatidylinositol phosphate 4-phosphatase activity; is a phosphatidylinositol monophosphate phosphatase activity
